Relations of Homo sapiens MT-CO1 in MSigDB transcription factor motif sets, through Pathway Commons

MT-CO1 has its expression controlled by ESRRA; LEF1; POU2F1.